coproporphyrinogen oxidase activity
Dictyostelium discoideum, Gene Ontology annotations

Catalysis of the reaction: coproporphyrinogen III + 2 H+ + O2 = 2 CO2 + 2 H2O + protoporphyrinogen IX.

Identifier: GO:0004109
Synonyms: coprogen oxidase activity; coproporphyrinogen-III oxidase activity; coproporphyrinogenase activity
Parent terms: is a oxidoreductase activity, acting on the CH-CH group of donors, oxygen as acceptor
Aspect: molecular function
Evidence codes: IBA biological aspect of ancestor; IEA electronic annotation; ISS sequence or structural similarity

Genes annotated directly (2):
- DDB_G0280411 (hypothetical protein): enables, IEA
- hemF (coproporphyrinogen III oxidase): enables, IEA; ISS; IBA
